Organism: Homo sapiens
Source: Enrichr library Rare Diseases GeneRIF Gene Lists
Set type: genes associated with a disease
Resource: https://www.ncbi.nlm.nih.gov/gene/about-generif

Genes (15):
- SPTB (spectrin beta, erythrocytic)
- G6PD (glucose-6-phosphate dehydrogenase)
- GYPC (glycophorin C (Gerbich blood group))
- CD36 (CD36 molecule (CD36 blood group))
- GATA1 (GATA binding protein 1)
- SPTAN1 (spectrin alpha, non-erythrocytic 1)
- CR1 (complement C3b/C4b receptor 1 (Knops blood group))
- ACKR1 (atypical chemokine receptor 1 (Duffy blood group))
- AMMECR1 (AMMECR nuclear protein 1)
- SLC4A1 (solute carrier family 4 member 1 (Diego blood group))
- ANK1 (ankyrin 1)
- NFE2 (nuclear factor, erythroid 2)
- SPTA1 (spectrin alpha, erythrocytic 1)
- ABO (ABO, alpha 1-3-N-acetylgalactosaminyltransferase and alpha 1-3-galactosyltransferase)
- EPB41 (erythrocyte membrane protein band 4.1)

Gene set: Hereditary elliptocytosis
